Organism: Saccharomyces cerevisiae S288C
Source: Saccharomyces Genome Database phenotype annotations

Genes whose perturbation gives this phenotype (1):
- CFF1 (Cff1p): null, classical genetics PMID:33688008

Phenotype: chemical compound accumulation: absent (4-hydroxy-5-methyl-3-furanone)
Parent terms: is a chemical compound accumulation: absent
